Organism: Homo sapiens
Source: miEAA, TransmiR Transcription factors precursor

microRNAs (1):
- hsa-mir-29c

microRNA set: BCL2L2
